Hartnup Disease
Homo sapiens, DisGeNET, all sources

UMLS: C0018609
Class: Disease or Syndrome

Score 0.3 or more (1):
SLC6A19

Score below 0.1, mostly text-mined (11):
CLTRN ACE2 PHC2 IDUA RPS27 SLC1A5 TTK EGLN1 MPEG1 IGFALS SOD1
